Organism: Homo sapiens
Source: Harmonizome dataset Pathway Commons Protein-Protein Interactions
Set type: interacting protein
Association: protein-protein associations from low-throughput or high-throughput protein-protein interaction data
Measurement: association by data aggregation

Genes (2):
- HNF4A (hepatocyte nuclear factor 4 alpha)
- NAA38 (N-alpha-acetyltransferase 38, NatC auxiliary subunit)

Gene list: MTHFR
methylenetetrahydrofolate reductase (NAD(P)H). The protein encoded by this gene catalyzes the conversion of 5,10-methylenetetrahydrofolate to 5-methyltetrahydrofolate, a co-substrate for homocysteine remethylation to methionine. Genetic variation in this gene influences susceptibility to occlusive vascular disease, neural tube defects, colon cancer and acute leukemia, and mutations in this gene are associated with methylenetetrahydrofolate reductase deficiency.[provided by RefSeq, Oct 2009] (NCBI Entrez Gene Database, 4524)
Link: http://www.ncbi.nlm.nih.gov/gene/4524
